Organism: Mus musculus
Source: miEAA, miRPathDB WikiPathways mature

microRNAs (13):
- mmu-miR-411-3p
- mmu-miR-382-3p
- mmu-miR-122-5p
- mmu-miR-676-3p
- mmu-miR-3061-5p
- mmu-miR-652-3p
- mmu-miR-1951
- mmu-miR-1198-3p
- mmu-miR-127-5p
- mmu-miR-3091-3p
- mmu-miR-7001-3p
- mmu-miR-449a-3p
- mmu-miR-33-3p

microRNA set: Amino Acid metabolism
